GO term: rRNA methylation
Species: Candida dubliniensis CD36
Database: Gene Ontology annotations
Description: The posttranscriptional addition of methyl groups to specific residues in an rRNA molecule.
Identifier: GO:0031167
Parent terms: is a rRNA modification; is a RNA methylation
Aspect: biological process
Evidence codes: IEA electronic annotation

Genes annotated directly (1):
- CD36_19380 (mitochondrial rRNA methyltransferase): acts upstream of or within, IEA
